cdkn1b
Homo sapiens, Harmonizome dataset GeneRIF Biological Term Annotations

cyclin-dependent kinase inhibitor 1B (p27, Kip1). This gene encodes a cyclin-dependent kinase inhibitor, which shares a limited similarity with CDK inhibitor CDKN1A/p21. The encoded protein binds to and prevents the activation of cyclin E-CDK2 or cyclin D-CDK4 complexes, and thus controls the cell cycle progression at G1. The degradation of this protein, which is triggered by its CDK dependent phosphorylation and subsequent ubiquitination by SCF complexes, is required for the cellular transition from quiescence to the proliferative state. Mutations in this gene are associated with multiple endocrine neoplasia type IV (MEN4). [provided by RefSeq, Apr 2014] (NCBI Entrez Gene Database, 1027)

Set type: biological term
Association: gene-biological term associations from literature-supported statements describing functions of genes
Measurement: association by literature curation

Genes (20):
MIR221, CREBL2, MIR452, LRP6, CDKN2B, KMT2A, AIP, MIR200B, NOTCH1, MIR222, CDKN1A, CCND1, CDKN2A, TGFBR2, MEN1, AFF1, CDKN1B, DUSP16, BCL2L14, NFYC
